Compound: PD182953
Species: Homo sapiens
Database: Probes & Drugs

Targets (16):
- GABRA1 (gamma-aminobutyric acid type A receptor subunit alpha1): biochemical pActivity 6.14
- GABRA2 (gamma-aminobutyric acid type A receptor subunit alpha2): biochemical pActivity 6.14
- GABRA3 (gamma-aminobutyric acid type A receptor subunit alpha3): biochemical pActivity 6.14
- GABRA4 (gamma-aminobutyric acid type A receptor subunit alpha4): biochemical pActivity 6.14
- GABRA5 (gamma-aminobutyric acid type A receptor subunit alpha5): biochemical pActivity 6.14
- GABRA6 (gamma-aminobutyric acid type A receptor subunit alpha6): biochemical pActivity 6.14
- GABRB1 (gamma-aminobutyric acid type A receptor subunit beta1): biochemical pActivity 6.14
- GABRB2 (gamma-aminobutyric acid type A receptor subunit beta2): biochemical pActivity 6.14
- GABRB3 (gamma-aminobutyric acid type A receptor subunit beta3): biochemical pActivity 6.14
- GABRD (gamma-aminobutyric acid type A receptor subunit delta): biochemical pActivity 6.14
- GABRE (gamma-aminobutyric acid type A receptor subunit epsilon): biochemical pActivity 6.14
- GABRG1 (gamma-aminobutyric acid type A receptor subunit gamma1): biochemical pActivity 6.14
- GABRG2 (gamma-aminobutyric acid type A receptor subunit gamma2): biochemical pActivity 6.14
- GABRG3 (gamma-aminobutyric acid type A receptor subunit gamma3): biochemical pActivity 6.14
- GABRP (gamma-aminobutyric acid type A receptor subunit pi): biochemical pActivity 6.14
- GABRQ (gamma-aminobutyric acid type A receptor subunit theta): biochemical pActivity 6.14
